cytoskeleton morphology: arrested
Saccharomyces cerevisiae S288C, Saccharomyces Genome Database phenotype annotations

The size, shape, or appearance of the cytoskeleton.

Genes whose perturbation gives this phenotype (1):
- NUD1 (Nud1p): conditional, classical genetics, elevated temperature (37°C), astral microtubules detached from SPBs in 80% of large-budded cell, with severed microtubule bundles PMID:11101520
